Gene list: Cardiomyopathy dilated with conduction defect type 2
Species: Homo sapiens
Database: Enrichr library Rare Diseases AutoRIF Gene Lists
Set type: genes associated with a disease
Resource: https://amp.pharm.mssm.edu/geneshot/

Genes (40):
ACE, ADRB1, APCS, CAD, CAST, CAV1, CHAT, CTNNA3, DMD, DMPK, DSC2, DSG2, DSP, FBN1, HCN4, HP, IGF1R, INS, JUP, KCNH1, KCNJ10, KCNQ1, LAMB3, LAMP2, LDB3,
LMNA, MAL, MYBPC3, NAV1, NODAL, PKP2, PKP4, PMP22, PPP2R5A, PTS, SCD, SCN5A, TMPO, TNNT2, TTN
